# ELF3 (E74 like ETS transcription factor 3)

Organism: Homo sapiens
Source: ChEA3 tissue library, upper GI
Content: genes co-expressed with the factor in samples of this tissue

Co-expressed genes (300):
TJP3, PRSS8, LMO7, FAM3D, RASSF7, ANG, BICDL2, IDSP1, VIPR1, KLF5, BLNK, RNF186, KRT23, RCAN3, CGN, PLAC8, FXYD3, RAB27B, CAPN5, NDRG2, CYP4F2, TMEM61, HSD17B6, TMEM184A, SLC28A3,
EPCAM, AC130709.1, GUCY2C, TRPM5, LMNTD2, HCG9P5, SPDYE5, FAM157A, SRD5A3, C6orf47, OPLAH, AP1G2, RNASE4, CRACR2B, RP11-392E22.9, PAX9, CLINT1, RP11-335G20.7, GABRP, TMEM238L, LGALS9C, CCDC183, RAET1L, TTC36, RP11-77K12.5,
MALL, ALDH3B2, RIPK4, TBC1D3B, LLGL2, HMGN2P28, RBM47, CHRM1, TMEM265, PDXDC1, MAL2, WEE2, NT5C1B, FDPSP7, CYP4F29P, RP11-274B21.2, SDHAP1, DUX4L50, LGALS9B, RP11-206L10.2, CSPG4P10, IL9RP3, DEFB109A, CARHSP1, RP11-508N22.9,
MUC22, LGALS9, SPINK7, C4BPA, LINC03040, RP11-475I24.9, FMO2, C19orf33, GALNT3, GPR78, RNASE7, PDPK2P, C1QTNF3-AMACR, MYH14, FBP2, ZBTB32, CYP4F12, RP11-250H24.2, TFAP2E, GUSBP8, OVOL1, ALDH3B1, HCAR2, RP11-274B21.12, B3GNT3,
ZBTB45P2, TRIOBP, CD99P1, RP3-465N24.5, RP11-343C2.7, RAET1G, OR7E14P, ENPP7P4, GXYLT1P4, GDF15, RBM8B, CBR3, RP11-211N8.3, SMG1P6, EGLN3, KCTD11, H2BC18, MRPL35P3, BRI3BP, RP11-134G8.6, UGT2B7, CPEB2, RP11-213G2.1, FAM25G, RP11-106M3.2,
PRSS22, SGSM2, AP000304.12, DDC, RAB25, CLDN3, ADIRF, LDHAL6B, CTD-2331H12.5, HCAR3, C3orf80, RP11-146B14.1, MT1X, PRSS51, NUMA1, GGT6, CALML3, CICP4, HCG22, CTD-2313N18.7, MYH6, SMPDL3B, RP11-686G8.1, ENPP7P1, CYP4F25P,
UGT2B17, IDO1, CLCA3P, CA3, CTD-2007N20.1, FAM25A, UHRF2P1, SPDYE18, FTCDNL1, GPR55, FAM25BP, AL928654.7, KRT37, CTD-2575K13.6, AC027682.1, C3orf85, CNKSR1, RP11-1280N14.3, POLDIP2, RP11-23J9.7, BMS1P3, TNFRSF14, UBE2L2, SNX18P26, OR8T1P,
EPN3, CATSPERZ, UGT1A9, LDC1P, AGAP13P, SPDYE2, KRT18P34, ZNF729, RBBP4P2, BCAS1, MRPS6P2, ADCY6, AP002884.2, CH17-478G19.2, IGHGP, GRIFIN, RP11-274B21.13, MED28P7, CSPG4P11, RP11-885B4.2, RP11-495P10.10, PPP1R2, PPP1R9B, AC096579.13, CTC-250P20.2,
RP11-141C7.5, RP11-303G3.6, RPL23AP1, TPBGL, KRTAP5-2, SLC6A21P, IGKJ4, AGR3, SPDYE2B, RP11-84A14.6, RP11-100G15.12, RP11-403F21.4, KRT18P7, FAM25C, HMCN2, TRIM17, RP11-236F9.2, ANKRD18CP, MYBPC1, CLDN34, IQANK1, OR5BK1P, NAA60, AC003958.1, KRT41P,
IGKJ1, CTTNBP2NL, CDRT15, NUP210P3, IGKJ2, HCG27, IMPA1P1, TRGV2, IGKV1D-33, RP11-392E22.5, RP11-58C22.1, RP11-369J21.13, RP11-50E11.2, RP11-69H7.2, GCSHP3, PCBP2P1, RP11-403I13.4, TRGV5, AQP2, FAM3B, OS9, AL450992.6, TRBV27, RP11-702H23.2, SAA4,
FAM86FP, AC092835.2, CSPG4P13, PPP1R2P1, CTD-2285G11.1, HHATL, SIGLEC22P, RP11-119F19.4, RP11-403I13.9, UBE2L4, SAA2-SAA4, CPO, PDZK1P1, CTD-2547E10.6, RP11-23J9.6, SERTM2, OR1H1P, RP11-440I14.4, AC007272.3, CYP4A26P, AC114737.3, REG3G, XXBAC-BPG32J3.20, RP11-15B24.3, CAPN3,
BMS1P7, GPR79P, MGAM2, AP005242.1, NBPF5P, RP11-1221G12.2, DPPA2P4, RP11-1036E20.7, BMS1P21, TSSK1B, AC010642.2, TUBB8B, ZNF705EP, TPRG1, RAB40AL, RP11-645C24.4, PARP4P3, VWFP1, DDIT4L, CERS6, OR7E28P, MT1DP, SAA1, ACOT6, TSSK2
